Organism: Homo sapiens
Source: TFLink, small-scale evidence

Targets (6):
- APOM (apolipoprotein M): inferred by curator [TRRUST]; PMID 17977826, 29087512
- CRH (corticotropin releasing hormone): inferred by curator [TRRUST]; PMID 29087512, 11315917
- CXCL8 (C-X-C motif chemokine ligand 8): inferred by curator [TRRUST]; PMID 29087512, 19732956
- MMP1 (matrix metallopeptidase 1): inferred by curator [TRRUST]; PMID 29087512, 17283078
- SLC6A3 (solute carrier family 6 member 3): inferred by curator [TRRUST]; PMID 29087512, 19494806
- SPP1 (secreted phosphoprotein 1): inferred by curator [TFactS_via_DoRothea]; PMID 14988426, 22761861

Transcription factor: NR4A2 (nuclear receptor subfamily 4 group A member 2)
